Organism: Homo sapiens
Source: Rat Genome Database disease ontology annotations
Evidence codes: ISO sequence orthology

Genes annotated directly (3):
- TRPV1 (transient receptor potential cation channel subfamily V member 1): treatment, ISO PMID:29105300
- KCNJ10 (potassium inwardly rectifying channel subfamily J member 10): treatment, ISO PMID:30813600
- ABAT (4-aminobutyrate aminotransferase): ISO PMID:9706369

Further genes annotated to more specific terms (1):
- ABCB1 (ATP binding cassette subfamily B member 1)

Disease: reflex epilepsy
A variable age at onset electroclinical syndrome that is consistently induced by identifiable and objective-specific triggers, which may be an afferent stimulus or by the patient's own activity.
Identifier: DOID:2548
Synonyms: AGS; cursive epilepsy; Cursive Reflex Epilepsy (Running); Decision Making Reflex Epilepsy; eating-induced epilepsies; Eating Induced Epilepsy
Parent terms: is a variable age at onset electroclinical syndrome
Child terms with annotated genes: Audiogenic Epilepsy (1)
